# alkylglycerophosphoethanolamine phosphodiesterase activity

Organism: Sus scrofa
Source: Gene Ontology annotations
Aspect: molecular function
Evidence codes: IBA biological aspect of ancestor; IEA electronic annotation

Catalysis of the reaction: H2O + 1-alkyl-sn-glycero-3-phosphoethanolamine = ethanolamine + 1-alkyl-sn-glycerol 3-phosphate.

Genes annotated directly (1):
- ENPP2 (ectonucleotide pyrophosphatase/phosphodiesterase 2): enables, IEA; IBA

Identifier: GO:0047391
Parent terms: is a phosphoric diester hydrolase activity
